Organism: Rattus norvegicus
Source: Rat Genome Database disease ontology annotations
Evidence codes: ISO sequence orthology

Genes annotated directly (2):
- Scyl1 (SCY1 like pseudokinase 1): ISO from OMIM; ISO from ClinVar PMID:23175812
- Tmem240 (transmembrane protein 240): ISO from ClinVar PMID:25741868

Disease: autosomal recessive spinocerebellar ataxia 21
An autosomal recessive cerebellar ataxia that has material basis in homozygous or compound heterozygous mutation in the SCYL1 gene on chromosome 11q13.
Identifier: DOID:0111155
Synonyms: acute infantile liver failure-cerebellar ataxia-peripheral sensory motor neuropathy syndrome; autosomal recessive spinocerebellar ataxia 21 with hepatopathy; CALFAN SYNDROME; SCAR21; SCYL1-RELATED CONDITION
Parent terms: is a autosomal recessive cerebellar ataxia
